Organism: Homo sapiens
Source: Gene Ontology annotations
Aspect: biological process
Evidence codes: IEA electronic annotation

Genes annotated directly (2):
- LGR4 (leucine rich repeat containing G protein-coupled receptor 4): involved in, IEA
- LHX1 (LIM homeobox 1): involved in, IEA

Further genes annotated to more specific terms (8):
- AQP1 (aquaporin 1 (Colton blood group))
- CD34 (CD34 molecule)
- NPHS2 (NPHS2 stomatin family member, podocin)
- OSR1 (odd-skipped related transcription factor 1)
- PDGFB (platelet derived growth factor subunit B)
- PDGFRA (platelet derived growth factor receptor alpha)
- PDGFRB (platelet derived growth factor receptor beta)
- TCF21 (transcription factor 21)

GO term: metanephric glomerulus development
The progression of the metanephric glomerulus over time from its initial formation until its mature state. The metanephric glomerulus is a capillary tuft which forms a close network with the visceral epithelium (podocytes) and the mesangium to form the filtration barrier and is surrounded by Bowman's capsule in nephrons of the mature vertebrate kidney, or metanephros.
Identifier: GO:0072224
Synonyms: metanephric glomerular development
Parent terms: is a glomerulus development; part of metanephric nephron development
Child terms with annotated genes: metanephric glomerulus vasculature development (7); metanephric glomerular epithelium development (1); metanephric glomerulus morphogenesis (3)
